Organism: Homo sapiens
Source: Harmonizome
Sets of proteins targeted by drugs by data aggregation

## EMETINE
Genes: HIF1A, MTOR, ATXN2, ATAD5, AR

## E927A
Genes: HPGD, ALDH1A1, HSD17B10

## ARGIPRESSIN TANNATE
Genes: AVPR1B, AVPR2, AVPR1A

## DENDROAMIDE A
Genes: ABCB1

## KAEMPFERIDE
Genes: NFKB2, RELA, NFKB1

## PERVILLEINE D
Genes: ABCB1

## SUFENTANIL
An anilide resulting from the formal condensation of the aryl amino group of 4-(methoxymethyl)-N-phenyl-1-[2-(2-thienyl)ethyl]piperidin-4-amine with propanoic acid. (Chemical Entities of Biological Interest Ontology, CHEBI_9316)
Genes: OPRM1, ADRB1, OPRD1, OPRK1

## TRV026
Genes: AGTR1

## K 252A
Genes: NPY, BDNF, FLT3

## OSTEOCRIN
Genes: NPR3

## CHLORQUINALDOL
Genes: HSPA5, SMAD3, GMNN, AR

## RAMUCIRUMAB
Genes: KDR, PDGFRA, EGFR, KRAS, ALK

## TRIFLUOROMETHANESULFONAMIDE
Genes: CA12

## SCH442416
Genes: ADORA2B, ADORA1, ADORA3, ADORA2A

## RO3280
Genes: TTK, FER, PPARD, PLK1, AR

## NITROBENZENE
A nitroarene consisting of benzene carrying a single nitro substituent. An industrial chemical used widely in the production of aniline. (Chemical Entities of Biological Interest Ontology, CHEBI_27798)
Genes: ALDH1A1

## QR-333
Genes: AKR1B1

## PRX-08066
Genes: HTR2B

## G-1
Genes: GPER1

## MRS1177
Genes: ADORA3

## BELVARAFENIB
Genes: ARAF, RAF1, NRAS, BRAF

## X-376
Genes: EML4, ALK

## RASGRP ACTIVATOR 1
Genes: RASGRP1, PRKCE, PRKCA

## ISOCONAZOLE
Genes: PPARD, BAZ2B, IDH1, GMNN, EHMT2

## CONIVAPTAN HYDROCHLORIDE
Genes: AVPR2, AVPR1A

## CARVEDILOL PHOSPHATE
Genes: ADRB3, ADRA1B, ADRA1D, ADRB1, ADRA1A, ADRB2

## METHYLMERCAPTOPURINE RIBOSIDE
Genes: ADA

## BALOXAVIR
Genes: BLOC1S6

## TRABECTEDIN
A tetrahydroisoquinoline alkaloid obtained from a Caribbean tunicate Ecteinascidia turbinata. Used for the treatment of soft tissue sarcoma and relapsed ovarian cancer. (Chemical Entities of Biological Interest Ontology, CHEBI_84050)
Genes: PARP1, ABCC2, FGFR2, ABCB1, TP53

## TRICIRIBINE PHOSPHATE
Genes: AKT3, AKT2, AKT1


Collection: DGIdb Drug Targets 2026
